autosomal recessive hyaline body myopathy
Homo sapiens, Alliance of Genome Resources disease annotations

A hyaline body myopathy that has material basis in compound heterozygous or homozygous mutation in MYH7 on 14q11.2.

Identifier: DOID:0111268
Synonyms: autosomal recessive myosin storage congenital myopathy 7B; autosomal recessive myosin storage myopathy; CMYO7B; CMYP7B; congenital myopathy 7B; MSMB
Parent terms: is a autosomal recessive disease; is a hyaline body myopathy
Evidence codes: IAGP association of genotype and phenotype

Associated genes (1):
- MYH7 (myosin heavy chain 7): implicated, IAGP
